Transcription factor: ZNF491 (zinc finger protein 491)
Species: Homo sapiens
Database: ChEA3 tissue library, ovary
Content: genes co-expressed with the factor in samples of this tissue

Co-expressed genes (300):
LRRC37A15P, ATP5F1AP10, RP11-146N23.1, AP000925.2, RPS3AP24, RP11-530A18.1, CTD-2014N11.1, RP11-478L17.1, CTSL3P, OR5J1P, RAD17P1, RP11-325M4.2, RP11-1360M22.10, RP11-552O4.2, UCMA, SRP68P2, RP11-14J7.7, SLX9P1, RP1-281H8.3, ARSFP1, RANP7, ANXA2P1, OR7E105P, KRT16P4, AC092646.2,
PTGES3P4, MYMK, RP11-84O12.2, RP3-341D10.1, RP11-90H3.2, CFAP53, RP11-411B10.8, RP11-2J18.1, UBE2NP1, NUDT10, SYF2P2, RP11-297L17.6, RAP1AP, VN1R108P, RP11-154P18.2, TPT1P13, PSAT1P1, RP4-562J12.1, RPL21P43, AC027612.1, RP11-334A14.2, USP17L5, USP17L27, USP17L28, USP17L29,
USP17L30, PLS3, CTA-440B3.1, WWP1P1, OR13E1P, AC115115.4, RP11-346J10.3, CTC-543D15.1, RPS4XP13, PHB1P8, KCTD9P4, TCEAL2, RP11-451O13.1, RPS4XP10, IGLV2-34, RP11-124L9.6, RP11-643G16.4, RP11-363H12.1, RPL23AP21, RPS24P6, OR56A4, FKBP4P1, MOXD1, NT5CP1, AP000721.4,
AP1B1P1, ASS1P12, CTD-3105H18.18, OSTN, TREML1, USP17L12, ALG1L8P, CFAP144, AC012501.3, BANF1P3, RP4-635A23.4, RP11-411B10.4, RP11-382N13.3, WDR82P2, METTL21EP, KRT8P29, NCR2, RP11-445P17.5, ENPP7P6, NEXN, KIR2DS5, SLC6A4, C5orf46, SETSIP, RP11-262D11.2,
RPL31P12, CCT6P4, PMS2P9, CCT6P2, LUC7L2, OR2K2, RTN3P1, RASGEF1A, NIPA2P1, NUFIP1P1, ZFP2, NPM1P19, LEPR, MAGOH2P, BSND, RP11-568G11.4, PDCD6IPP1, RP11-130L8.3, RP11-536C10.10, RP11-165H4.2, WASF3, SGTB, LYPD8, TSNAXIP1, NAPSA,
LAPTM4BP1, VWC2L, SIRT1, RP11-864N7.2, STX2, KLF2P1, PTMAP3, TERF2IP, FTH1P10, ARAP1, KCNK7, SRL, GUCA1B, EN1, HSPA8P18, RP11-2H8.3, RP11-92K2.2, AC007325.3, AC023491.1, BRD7P2, C19orf67, KRTAP5-7, IGLV1-50, VNN3P, RPL21P17,
RP11-674I16.1, MYL12BP1, CDKAL1, HMGB1P26, PRDX3P4, HSPA8P9, MTMR7, ZNF354C, ST13P15, SLC25A6P5, VCX3B, AC113404.1, PA2G4P4, CRISP2, AC004967.7, RPEL1, EIF5AP2, RP11-490K7.1, AC092155.1, RP11-278C7.1, MAIP1, GUSBP9, RECK, RP11-423E7.1, NKG7,
HPS4, RP11-673E1.3, IFT54, HTRA4, RP11-724O16.1, GPR35, AC013470.8, RP11-480G7.2, ARL13A, C8orf48, KRT8P4, SRSF11, SLC9D1, IL9R, FAM90A17, ACTBP7, DUSP15, NPM1P27, CTD-3092A11.1, FMN2, RAD52, AC010980.2, POTEA, RP11-140L24.4, RP11-244F12.1,
KBTBD8, PMS2P10, R3HDM2, YTHDC1, RP11-154D3.1, TRPC4, RP11-88E18.1, RP11-685B14.1, FAM161B, PRR13P5, GLUD1P2, HAS2, TXK, RP11-153M7.1, ZNF695, RPL7P38, TBC1D26, RPL7P37, MRPS14, HSPA8P16, RP11-756P10.3, ARHGAP19-SLIT1, PLAA, KRT18P37, PCDHGA12,
IPO8P1, POLRMTP1, IQCB1, ACD, GAPDHP60, TSPAN2, TAF5L, RP11-347H15.2, SETP21, RP11-22B10.3, AGTR1, NPM1P32, CH17-258A22.4, RP11-305M3.2, SMURF2P1, USP46, FBXL16, SLC66A1LP, CERCAM, CRHR1, RPS9P1, AC096579.13, PTPDC1, TYW3, HNRNPCL1,
KIAA1586, CTD-2311B13.10, CAP1P2, CTD-2192J16.20, CLK2P1, HSPB2-C11orf52, DIPK1A, VIRMA, RAB41, KRTCAP3, SNX18P2, DHFRP1, PRPF38B, EHBP1, CICP19, CCDC89, IPO7P1, RP6-24A23.6, MTND2P40, YWHAZP6, RP11-340I6.6, ZNF620, ZFP14, RPL5P34, ANKHD1,
AK5, THAP12P7, RAD17P2, XX-CR54.1, PLPP3, RP11-673D15.8, ZBED11, AC090602.2, ALG9, ZNF790, MTND1P10, FAR2P4, DHX40P1, ANKDD1A, SYNC, RP9, ZDHHC17, CHCHD4P3, AC005795.1, HIF1A, PPARD, CREM, CSTF3, KDM3A, RBM45
